Organism: Homo sapiens
Source: Enrichr library Rare Diseases AutoRIF Gene Lists
Set type: genes associated with a disease
Resource: https://amp.pharm.mssm.edu/geneshot/

Genes (128):
A2M, ABO, ACE, ACR, AFP, AGA, AHI1, AICDA, AMBRA1, APC, ATG13, BCL2, BOLL, BTK, C2, C3, C4A, C4B, C5, CCR7, CD14, CD19, CD2, CD24, CD27,
CD28, CD33, CD38, CD4, CD40, CD69, CD79A, CFP, CIC, CIT, CLEC16A, COIL, CRP, CTRL, CYBB, DEXI, DICER1, DOCK8, DR1, DROSHA, EPCAM, FOXP3, G6PD, GALT, GRP,
HBA1, HLA-A, HLA-B, HLA-DQA1, HLA-DQB1, HLA-DRA, HLA-DRB1, HMOX1, HP, ICAM3, ICOS, IDE, IDS, IFIH1, IGHA1, IGHG3, IL10, IL12RB1, IL13, IL17C, IL18, IL2, IL21, IL21R, IL4,
IL6, ITCH, ITK, KIT, LOX, LPL, LUM, MAL, MKI67, MLH1, MLN, MPO, MSH2, MSH3, MSH5, MSH6, MSN, MYC, NCF1, NFKBIA, NODAL, NPL, PCNA, PIGA, PIGR,
PIK3CB, PIK3R1, PMS2, POLI, POMC, PRDM1, PTER, RAG1, RAG2, REL, RELA, RELB, SAG, SERPING1, SLC46A1, STAT3, TEK, TG, TGFB1, TLR9, TNF, TNFRSF13B, TNFRSF13C, TNFSF13, TNFSF13B,
TPO, UNG, XBP1

Set: Selective IgA deficiency
